Organism: Homo sapiens
Source: ChEA3 tissue library, osteoblast
Content: genes co-expressed with the factor in samples of this tissue

Co-expressed genes (300):
HOXB6, HOXB8, WT1, NGFR, MYL2, RP1-302G2.5, HOXB3, TAC3, MEPE, MYL1, VGLL2, POU4F1, IRS4, SHD, OR10R3P, RAPSN, MYF5, TNNI1, MYOD1, GATA5, CYP4F32P, MAGEB2, GAGE12C, GAGE12D, IGHV3-42,
RP11-294C11.3, RP11-408E5.4, RPL7P3, UNCX, LA16C-349E11.1, PPP1R26P3, RP1-66C13.4, TRIM51BP, AC006548.26, AC073464.11, AP000362.1, CASP1P1, CH17-60O17.1, CH17-60O17.4, CTD-2272G21.1, CTD-2526L21.2, CTD-2587H24.4, CTD-2651B20.2, DUX4L10, DUX4L11, DUX4L14, DUX4L15, ENSAP3, FAM8A3P, FGFR1OP2P1,
GKN3P, HBZ, HMGB1P29, IGHV3-79, IGLV3-29, IGLV7-46, KRTAP8-2P, MGAT2P1, MRPL50P1, MTCO2P4, MYCLP2, NCOR1P3, OR8S21P, PPP1R2P5, RP11-1149M3.2, RP11-130N24.2, RP11-16F15.4, RP11-179A10.3, RP11-197B12.1, RP11-294C11.11, RP11-300I6.5, RP11-366M4.14, RP11-432M8.19, RP11-544M22.3, RP11-636N17.1,
RP11-983G14.2, RP4-607J2.1, RPP40P2, SSR1P2, TRBV12-2, TRIM43CP, UGT1A5, USP17L12, USP17L21, VDAC1P12, VN1R91P, F13A1, RP6-24A23.6, PAX7, GPR179, RP11-320N7.1, KCNH2, OR2W3, L1CAM, AC006022.4, AF238380.8, FAM166AP1, FGF4, FIGLA, IL6RP1,
MS4A13, OR7E83P, RP11-230C9.1, RP5-1100H13.3, RP5-831C21.1, SPIC, TRIM49D1, YY1P1, CHRND, ELAVL2, MYMK, C6orf15, SBK2, MYH7, ACTC1, GABRA3, XAGE1A, HOXB9, CDH15, NCAPGP2, ASB5, MNX1, LBX1, ADGRA1, AVPR2,
WNT3A, UTF1, BECN2, MSTN, NPY5R, SMYD1, CAMKV, ALPK3, BPIFA1, BEND4, NKX2-1, MYBPC1, PRAME, CIR1P2, NOP56P2, CHRNA1, FLT4, MYOG, KCNQ2, DUSP9, UTS2R, PAGE2, NKX2-4, FNDC5, PRRT4,
SOX21, SOX8, MAGEB6, CDX2, LHX6, FOXD3, MYL11, EPHA7, CKM, SFRP5, TNNT2, KLHL41, MYO18B, SGCA, ACTA1, MMP9, CAV3, HS3ST5, SAGE1, CT45A10, RP11-775A1.2, XIRP2, DUSP13B, NRAP, RP11-723C11.2,
PRR35, TNFRSF13C, KLK8, GZMB, FITM1, DUX4L13, GH2, IGHVII-65-1, SP9, TNNC1, NNAT, CBFA2T3, MB, HMX1, IGFBPL1, ARPP21, AMH, MAPK15, MYBPH, TCF15, NES, MGAT5B, MAGEA2, GATA4, RASGRF1,
FGFR4, KLHL40, PITX3, GALNT13, JPH1, PAGE5, MAGEA1, TRIM58, MYO3A, ACTB, ELMOD1, CHRNG, TP73, FXYD6, NKX3-2, TRGV2, FAM163B, HOOK1, GATM, OLIG2, MYF6, MEGF10, PRF1, RBFOX1, VASH2,
ARHGAP4, BMP7, HOXB4, AC079987.2, RP13-26D14.2, MUSK, CHRNA4, RP11-551L14.8, DOK7, EN2, MAGEA4, LAD1, LRRC17, CHRNB1, MYCL, GABRQ, TNNT3, MPO, ILF3, LYPD6, SFTA3, RP1-85D24.1, MATK, OR2T8, LTK,
KCNJ4, HAND1, MEIOB, NKAIN4, LHX1, TIE1, QRFPR, PRDM13, FOLR1, LIN28B, DLL1, VAMP8, COX6A2, WNK2, TBX20, ARHGAP40, SMPX, VSIG2, FRMPD1, NKX1-2, TMEM229A, NCAM1, GBX1, HOXB7, CTD-2318O12.1,
IGKV1OR-2, HBB, PIK3AP1, ACTN2, CA2, BHLHE23, CARD18, GRPEL2P3, IGHV7-81, IGLC3, OR2AT2P, OR7E163P, RP11-273P3.1, RP11-63E5.1, SCGB1C1, TRDV2, NUP210P1, RP11-169D4.4, RPL23AP28, CRPP1, RP11-641A6.8, TRIM55, GPC2, ADM5, ST8SIA4

Transcription factor: HOXB5 (homeobox B5)
